Gene list: Enterovirus C capsid protein VP2
Species: Homo sapiens
Database: Enrichr library Virus-Host PPI P-HIPSTer 2020
Set type: human proteins that interact, or are predicted to interact, with a virus or viral protein
Resource: http://phipster.org/

Genes (21):
APP, CD46, CD55, CSNK2A1, FN1, GRB2, ICAM1, ICAM4, ICAM5, NPM1, PVR, SELP, SFN, SRC, SVEP1, YWHAB, YWHAE, YWHAG, YWHAH, YWHAQ, YWHAZ
